# Secondary progressive multiple sclerosis

Organism: Homo sapiens
Source: Enrichr library Jensen DISEASES
Set type: genes associated with a disease
Resource: http://diseases.jensenlab.org/

Genes (9):
PAOX, GPR32, SMS, SRM, SPAG16, SAMD5, AZIN2, PLPP6, HSA-MIR-92A-1-5P
